SMAD4
Homo sapiens, miEAA, NPInter mature

microRNAs (80):
hsa-miR-3143, hsa-miR-1279, hsa-miR-302c-3p, hsa-miR-539-3p, hsa-miR-520d-3p, hsa-miR-126-3p, hsa-miR-520f-3p, hsa-miR-888-3p, hsa-miR-483-3p, hsa-miR-525-3p, hsa-miR-1246, hsa-miR-4328, hsa-miR-520e-3p, hsa-miR-192-3p, hsa-miR-501-3p, hsa-miR-297, hsa-miR-302d-3p, hsa-miR-23a-3p, hsa-miR-599, hsa-miR-520a-3p, hsa-miR-219a-5p, hsa-miR-195-3p, hsa-miR-130a-3p, hsa-miR-2113, hsa-miR-429,
hsa-miR-3149, hsa-miR-524-3p, hsa-miR-3145-3p, hsa-miR-224-3p, hsa-miR-190a-5p, hsa-miR-758-3p, hsa-miR-372-3p, hsa-miR-338-3p, hsa-miR-520d-5p, hsa-miR-4782-5p, hsa-miR-485-3p, hsa-miR-136-3p, hsa-miR-342-3p, hsa-miR-200c-3p, hsa-miR-1284, hsa-miR-377-3p, hsa-miR-579-3p, hsa-miR-200b-3p, hsa-miR-708-3p, hsa-miR-4307, hsa-miR-3139, hsa-miR-4272, hsa-miR-23b-3p, hsa-miR-200b-5p, hsa-miR-649,
hsa-miR-548k, hsa-miR-891b, hsa-miR-221-3p, hsa-miR-3138, hsa-miR-613, hsa-miR-33a-3p, hsa-miR-1206, hsa-miR-664a-3p, hsa-miR-520b-3p, hsa-miR-4320, hsa-miR-421, hsa-miR-205-5p, hsa-miR-567, hsa-miR-16-2-3p, hsa-miR-520c-3p, hsa-miR-302b-3p, hsa-miR-500a-3p, hsa-miR-302a-3p, hsa-miR-548c-3p, hsa-miR-4317, hsa-miR-520a-5p, hsa-miR-190b-5p, hsa-miR-1972, hsa-miR-373-3p, hsa-miR-340-5p,
hsa-miR-584-5p, hsa-miR-513b-5p, hsa-miR-551b-3p, hsa-miR-28-3p, hsa-miR-186-3p
